Organism: Homo sapiens
Source: Orphanet rare diseases and associated genes

Associated genes (3):
- ERCC8 (ERCC excision repair 8, CSA ubiquitin ligase complex subunit): disease-causing germline mutation(s), PMID:20301516
- ERCC4 (ERCC excision repair 4, endonuclease catalytic subunit): disease-causing germline mutation(s), PMID:23623389
- ERCC6 (ERCC excision repair 6, chromatin remodeling factor): disease-causing germline mutation(s) (loss of function), PMID:20301516

Disease: Cockayne syndrome type 1
Identifier: ORPHA:90321
Parent terms: is a Cockayne syndrome
